# negative regulation of interleukin-1 beta production

Organism: Bos taurus
Source: Gene Ontology annotations
Aspect: biological process
Evidence codes: IBA biological aspect of ancestor; IEA electronic annotation; ISS sequence or structural similarity

Any process that stops, prevents, or reduces the frequency, rate, or extent of interleukin-1 beta production.

Genes annotated directly (4):
- ZC3H12A (zinc finger CCCH-type containing 12A): involved in, ISS; IEA
- CPTP (ceramide-1-phosphate transfer protein): involved in, IEA; ISS
- GHRL (ghrelin and obestatin prepropeptide): involved in, ISS
- SERPINB1 (serpin family B member 1): involved in, IBA

Genes annotated directly: involved in, IEA (7):
- ARRB2 (arrestin beta 2)
- IGF1 (insulin like growth factor 1)
- PML (PML nuclear body scaffold)
- TNFAIP3 (TNF alpha induced protein 3)
- ELF4 (E74 like ETS transcription factor 4)
- APOA1 (apolipoprotein A1)
- GLTPD2 (glycolipid transfer protein domain containing 2)

Identifier: GO:0032691
Synonyms: down regulation of interleukin-1 beta production; down-regulation of interleukin-1 beta production; downregulation of interleukin-1 beta production; negative regulation of IL-1 beta production
Parent terms: is a regulation of interleukin-1 beta production; is a negative regulation of interleukin-1 production
Regulates: negatively regulates interleukin-1 beta production
